GO term: cytoplasmic side of rough endoplasmic reticulum membrane
Species: Canis lupus familiaris
Database: Gene Ontology annotations
Description: The leaflet of the rough endoplasmic reticulum membrane that faces the cytoplasm, including any protein embedded in, attached to, or peripherally associated with it.
Identifier: GO:0098556
Parent terms: is a cytoplasmic side of endoplasmic reticulum membrane; part of rough endoplasmic reticulum membrane
Aspect: cellular component
Evidence codes: IEA electronic annotation; ISS sequence or structural similarity

Genes annotated directly (3):
- RPL27 (ribosomal protein L27): located in, ISS
- ALG5 (ALG5 dolichyl-phosphate beta-glucosyltransferase): is active in, IEA
- EPM2A (EPM2A glucan phosphatase, laforin): located in, ISS
